Megakaryocyte:Fetal Kidney
Homo sapiens, Enrichr library CellMarker Augmented 2021

Set type: marker genes of a cell type
Resource: http://biocc.hrbmu.edu.cn/CellMarker/

Genes (9):
- CTSW (cathepsin W)
- FYB1 (FYN binding protein 1)
- ITGA2B (integrin subunit alpha 2b)
- PF4 (platelet factor 4)
- PLEK (pleckstrin)
- PPBP (pro-platelet basic protein)
- RAB27B (RAB27B, member RAS oncogene family)
- RASGRP2 (RAS guanyl releasing protein 2)
- SRGN (serglycin)
